Destructive Arthritis
Homo sapiens, DisGeNET, all sources

UMLS: C2348101
Class: Disease or Syndrome

Score below 0.1, mostly text-mined (23):
TNF CRK MAPK14 HMGB1 IL1A IL1B IL6 IL17A ITGA2 JUN ABCB1 PIK3CG MAPK1 TIMP1 TLR2 AIMP2 IL32 GRAP2 RASGRP2 AHSA1 RNF19A POLDIP2 NOD2
